Relations of Homo sapiens PPT2 in MSigDB transcription factor motif sets, through Pathway Commons

PPT2 has its expression controlled by CUX1; FOXF2; GATA1; HIF1A; HSF1; HSF2; LMO2; MAZ; PAX3; PITX2; RFX1; TCF3.